# microlissencephaly

Organism: Rattus norvegicus
Source: Alliance of Genome Resources disease annotations
Evidence codes: IEA electronic annotation

A lissencephaly characterized by lissencephaly in combination with severe congenital microcephaly.

Associated genes (9):
- Tuba1a (tubulin, alpha 1A): implicated via orthology, IEA based on TUB1 (Sce)
- Tuba1a-ps1 (tubulin, alpha 1A, pseudogene 1): implicated via orthology, IEA based on TUB1 (Sce)
- Tuba1b (tubulin, alpha 1B): implicated via orthology, IEA based on TUB1 (Sce)
- Tuba1c (tubulin, alpha 1C): implicated via orthology, IEA based on TUB1 (Sce)
- Tuba3a (tubulin, alpha 3A): implicated via orthology, IEA based on TUB1 (Sce)
- Tuba3b (tubulin, alpha 3B): implicated via orthology, IEA based on TUB1 (Sce)
- Tuba4a (tubulin, alpha 4A): implicated via orthology, IEA based on TUB1 (Sce)
- Tuba8 (tubulin, alpha 8): implicated via orthology, IEA based on TUB1 (Sce)
- Tubal3 (tubulin, alpha-like 3): implicated via orthology, IEA based on TUB1 (Sce)

Further genes annotated to more specific terms (2):
Katnb1 Nde1

Identifier: DOID:0112234
Synonyms: microlissencephalies
Parent terms: is a lissencephaly
Child terms with annotated genes: lissencephaly 4 (1); lissencephaly 6 (1)
